Organism: Homo sapiens
Source: Gene Ontology annotations
Aspect: molecular function
Evidence codes: IMP mutant phenotype

Genes annotated directly (1):
- METTL2B: enables, IMP PMID:21518805

Further genes annotated to more specific terms (9):
- NSUN2 (NOP2/Sun RNA methyltransferase 2)
- TRDMT1
- NSUN3 (NOP2/Sun RNA methyltransferase 3)
- METTL6
- FTSJ1 (FtsJ RNA 2'-O-methyltransferase 1)
- METTL2A
- TRMT13
- NSUN6 (NOP2/Sun RNA methyltransferase 6)
- METTL8

GO term: tRNA (cytidine) methyltransferase activity
Catalysis of the reaction: S-adenosyl-L-methionine + tRNA = S-adenosyl-L-homocysteine + tRNA containing methylcytosine.
Identifier: GO:0016427
Synonyms: tRNA (cytosine) methyltransferase activity
Parent terms: is a tRNA methyltransferase activity; is a S-adenosylmethionine-dependent methyltransferase activity
Child terms with annotated genes: tRNA (cytidine-N5)-methyltransferase activity (4); tRNA (cytidine-N3)-methyltransferase activity (4); tRNA (cytidine(32)-2'-O-ribose)-methyltransferase activity (1); tRNA (cytidine(4)/adenine(4)-2'-O-ribose)-methyltransferase activity (1); tRNA (cytidine(34)-2'-O-ribose)-methyltransferase activity (1)
